microRNA set: OR2C3
Species: Homo sapiens
Database: miEAA, miRTarBase mature

microRNAs (17):
hsa-miR-148a-3p, hsa-miR-3978, hsa-miR-431-5p, hsa-miR-432-5p, hsa-miR-4517, hsa-miR-4715-3p, hsa-miR-4723-5p, hsa-miR-4733-3p, hsa-miR-5093, hsa-miR-5191, hsa-miR-5698, hsa-miR-6085, hsa-miR-6089, hsa-miR-6825-5p, hsa-miR-6870-5p, hsa-miR-7111-5p, hsa-miR-8064
